# Other glycan degradation

Organism: Caenorhabditis elegans
Source: WormEnrichr library KEGG 2019
Set type: genes taking part in a curated pathway

Genes (16):
aman-1, bgal-1, C33G3.4, eng-1, gba-1, gba-2, gba-3, gba-4, hex-1, hex-2, hex-3, hex-4, hex-5, hpo-13, R04B3.2, W03G11.3
